Autosomal recessive distal renal tubular acidosis ORPHA:402041
Homo sapiens, Enrichr library Orphanet Augmented 2021

Set type: genes associated with a disease
Resource: http://www.orphadata.org/

Genes (100):
ABCA12 AGR2 ALDH3B2 AP1M2 AQP2 AQP5 ARHGAP40 ARHGEF16 ATP2C2 ATP6V0A4 ATP6V1B1 BTC C11orf52 CA12 CALML3 CALML5 CCNO CD164L2 CDH3 CFAP144 CLCA2 CLDN4 CLDN8 DLX3 EPN3
EPS8L1 ERBB2 ESRP1 FOLR1 FOXI1 FOXN1 FXYD3 GJB3 GPR87 GRB7 GRHL1 GRHL3 HS3ST6 IRX3 IRX5 ITGB4 ITGB6 KRT15 KRT16 KRT17 KRT19 KRT4 KRT6B KRT7 KRT8
KRT80 LY6D LYPD6B MAPK15 MISP MSMB MUC1 MUC16 MUCL1 NECTIN4 OVOL2 PADI1 PADI3 PIP PKP1 PKP3 PROM2 PRSS22 PSCA RAB25 RBBP8NL RHOV RIPK4 S100A14 S100A16
S100A2 SACK1B SCNN1A SCNN1B SDC1 SEMA3F SERPINB3 SERTAD4 SFN SLC4A11 SLC6A14 SPDEF SULT2B1 SYT8 TACSTD2 TFAP2A TFAP2C TMEM190 TRIM29 TSPAN1 VGLL1 VTCN1 WFDC2 WNT7B ZNF750
